Relations of Homo sapiens CELF5 in curated interaction databases, through Pathway Commons

CELF5 interacts with ATXN2 (IntAct/BioGRID) [PMID 28514442, 33961781]; CASC3 (IntAct/BioGRID) [PMID 28514442, 33961781]; CELF3 (IntAct/BioGRID) [PMID 28514442, 33961781]; CYSRT1 (IntAct/BioGRID) [PMID 32296183]; DAZAP2 (IntAct/BioGRID) [PMID 32296183]; ELAVL2 (IntAct/BioGRID) [PMID 28514442]; ERI3 (IntAct/BioGRID) [PMID 28514442, 33961781]; IARS2 (IntAct/BioGRID) [PMID 28514442, 33961781]; IFIT2 (BioGRID) [PMID 33961781]; KRTAP1-3 (IntAct/BioGRID) [PMID 32296183]; KRTAP12-3 (IntAct/BioGRID) [PMID 32296183]; KRTAP17-1 (IntAct/BioGRID) [PMID 32296183]; KRTAP19-5 (IntAct/BioGRID) [PMID 32296183]; KRTAP26-1 (IntAct/BioGRID) [PMID 32296183]; KRTAP3-2 (IntAct/BioGRID) [PMID 32296183]; KRTAP3-3 (IntAct/BioGRID) [PMID 32296183]; KRTAP4-2 (IntAct/BioGRID) [PMID 32296183]; KRTAP6-1 (IntAct/BioGRID) [PMID 32296183]; KRTAP6-2 (IntAct/BioGRID) [PMID 32296183]; KRTAP6-3 (BioGRID) [PMID 32296183]; KRTAP7-1 (IntAct/BioGRID) [PMID 32296183]; KRTAP9-3 (IntAct/BioGRID) [PMID 32296183]; KRTAP9-8 (IntAct/BioGRID) [PMID 32296183]; MSI1 (BioGRID) [PMID 33961781]; NBPF19 (BioGRID) [PMID 32296183].
CELF5 interacts with NOTCH2NLA (BioGRID) [PMID 32296183]; NOTCH2NLC (IntAct) [PMID 32296183]; PAIP1 (IntAct/BioGRID) [PMID 28514442, 33961781]; PAIP2B (IntAct/BioGRID) [PMID 28514442, 33961781]; PRR13 (IntAct/BioGRID) [PMID 32296183]; PUM1 (IntAct/BioGRID) [PMID 28514442, 33961781]; PUM2 (IntAct/BioGRID) [PMID 28514442, 33961781]; RBM47 (IntAct/BioGRID) [PMID 32296183]; SMAP2 (IntAct/BioGRID) [PMID 28514442, 33961781]; TNKS (IntAct/BioGRID) [PMID 28514442, 33961781]; TNKS2 (IntAct/BioGRID) [PMID 28514442, 33961781]; VASN (IntAct) [PMID 32296183].